Compound: PMID26155854C57
Species: Homo sapiens
Database: Probes & Drugs

Targets (6):
- ATAD2 (ATPase family AAA domain containing 2): inhibitor; biochemical pActivity 5.9
- BRD2 (bromodomain containing 2): biochemical pActivity 4.95
- BRD3 (bromodomain containing 3): biochemical pActivity 4.9
- BRD4 (bromodomain containing 4): biochemical pActivity 5.6
- BRDT (bromodomain testis associated): biochemical pActivity 4.8
- TAF1 (TATA-box binding protein associated factor 1): biochemical pActivity 6.7
